Organism: Homo sapiens
Source: Harmonizome
Gene-phenotype associations sourced from curated repositories, GWAS catalogues, animal models and the scientific literature

Rib Exostoses: EXT1, EXT2
  Multiple circumscribed bony excrescences located in the ribs. (Human Phenotype Ontology, HP_0000896)
Intermittent Hypothermia: DBH, DDC, FIGNL1
  Episodes of reduced body termperature. (Human Phenotype Ontology, HP_0005964)
Gingival Hyperplasia: FGF7, PDGFB
Viral Carcinogenesis: EZH2, FOLR1, PRPF31, TIGAR, TNFRSF10A, TP53
Broad Jaw: AIP, ANO5, GPR101, LRP5, SH3BP2, SNIP1
  Bigonial distance (lower facial width) more than 2 SD above the mean (objective); or an apparently increased width of the lower jaw (mandible) when viewed from the front (subjective). (Human Phenotype Ontology, HP_0012802)
Macular Dystrophy: ABCA4, CNGB3, CRX, RAX2, RIMS1, VPS13B
  Macular dystrophy is a nonspecific term for premature retinal cell aging and cell death, generally confied to the macula in which no clear extrinsic cause is evident. (Human Phenotype Ontology, HP_0007754)
Wound, Non-Healed: CAV1, CCN1, NR3C1, SOCS3
Thin Calvarium: PDGFRB
Hepatic Hypertrophy: PKD1
Asymptomatic Hyperammonemia: GLUD1
  An increased concentration of ammonia in the blood not associated with symptoms such as encephalopathy. (Human Phenotype Ontology, HP_0008162)
Hemothorax: SERPINF2
  The presence of blood in the pleural space. (Human Phenotype Ontology, HP_0012151)
Telomere Syndrome: CTC1, PARN, TERT, TINF2
Limb Fasciculations: HINT1, HSPB1, SMN1, SMN2, VCP
  Fasciculations affecting the musculature of the arms and legs. (Human Phenotype Ontology, HP_0007289)
Broad Chin: EBF3, TAF1
  Increased width of the midpoint of the mandible (mental protuberance) and overlying soft tissue. (Human Phenotype Ontology, HP_0011822)
Meningitic Respiration: CASP3, TAC1
Stomach Diverticulum: RNF43
Mid-Systolic Murmur: GJA1
Urticarial Vasculitis: MPO
Dysplastic Patella: CHRNG
Hypermetria (Finding): RFC1, RPL27A, SCN8A, SNX14
Broad Skull: ADAMTS10, FBN1, LONP1
  Increased width of the skull. (Human Phenotype Ontology, HP_0002682)
Generalized Headache: CSF3, GNRH1, IFNA2, IL6, OXT
Limbal Edema: SERPING1
Free-Floating Anxiety: COMT
Secondary Hyperlipidemia: LDLR
Intermittent Thrombocytopenia: GP1BA, POMP, TFRC, WAS
  Reduced platelet count that occurs sporadically, i.e., it comes and goes. (Human Phenotype Ontology, HP_0004854)
Clavicular Sclerosis: LRP5
  An increase in bone density within the clavicle. (Human Phenotype Ontology, HP_0100923)
Murphy'S Sign: ALB
Hemifacial Paralysis: POMC
Facial Myokymia: ADCY5, ATP13A2, PPP2R2B, PRKCG, SPTBN2
  Facial myokymia is a fine fibrillary activity of one or more muscles innervated by the facial nerve (the seventh cranial nerve). (Human Phenotype Ontology, HP_0000317)

Collection: DisGeNET Gene-Phenotype Associations
